Organism: Mus musculus
Source: miEAA, miRWalk GO mature

microRNAs (12):
mmu-miR-27b-3p, mmu-miR-23b-3p, mmu-miR-15a-5p, mmu-miR-758-3p, mmu-miR-16-5p, mmu-miR-7b-5p, mmu-miR-136-5p, mmu-miR-470-5p, mmu-miR-30a-5p, mmu-miR-324-3p, mmu-miR-140-5p, mmu-miR-24-3p

microRNA set: GO0035413 positive regulation of catenin import into nucleus
